# Generalized dominant dystrophic epidermolysis bullosa

Organism: Homo sapiens
Source: Enrichr library Rare Diseases AutoRIF Gene Lists
Set type: genes associated with a disease
Resource: https://amp.pharm.mssm.edu/geneshot/

Genes (17):
TGFB1, FN1, F3, DST, COL7A1, CGA, LAMB3, KY, GDA, SMAD2, LAMA3, MMP1, ITCH, LAMC2, BID, C7, COL17A1
